Organism: Homo sapiens
Source: DGIdb

Targets (50):
- NDUFC2 (NADH:ubiquinone oxidoreductase subunit C2): inhibitor; ChEMBL
- NDUFA13 (NADH:ubiquinone oxidoreductase subunit A13): inhibitor; ChEMBL
- NDUFB7 (NADH:ubiquinone oxidoreductase subunit B7): inhibitor; ChEMBL
- NDUFS1 (NADH:ubiquinone oxidoreductase core subunit S1): inhibitor; ChEMBL
- NDUFB6 (NADH:ubiquinone oxidoreductase subunit B6): inhibitor; ChEMBL
- NDUFB8 (NADH:ubiquinone oxidoreductase subunit B8): inhibitor; ChEMBL
- MT-ND6 (mitochondrially encoded NADH dehydrogenase 6): inhibitor; ChEMBL
- NDUFAF4 (NADH:ubiquinone oxidoreductase complex assembly factor 4): inhibitor; ChEMBL
- NDUFA2 (NADH:ubiquinone oxidoreductase subunit A2): inhibitor; ChEMBL
- NDUFS4 (NADH:ubiquinone oxidoreductase subunit S4): inhibitor; ChEMBL
- NDUFA10 (NADH:ubiquinone oxidoreductase subunit A10): inhibitor; ChEMBL
- COXFA4 (cytochrome c oxidase associated subunit FA4): inhibitor; ChEMBL
- NDUFV2 (NADH:ubiquinone oxidoreductase core subunit V2): inhibitor; ChEMBL
- NDUFA9 (NADH:ubiquinone oxidoreductase subunit A9): inhibitor; ChEMBL
- MT-ND1 (mitochondrially encoded NADH dehydrogenase 1): inhibitor; ChEMBL
- NDUFA5 (NADH:ubiquinone oxidoreductase subunit A5): inhibitor; ChEMBL
- NDUFB10 (NADH:ubiquinone oxidoreductase subunit B10): inhibitor; ChEMBL
- NDUFB1 (NADH:ubiquinone oxidoreductase subunit B1): inhibitor; ChEMBL
- NDUFB4 (NADH:ubiquinone oxidoreductase subunit B4): inhibitor; ChEMBL
- NDUFB3 (NADH:ubiquinone oxidoreductase subunit B3): inhibitor; ChEMBL
- NDUFA6 (NADH:ubiquinone oxidoreductase subunit A6): inhibitor; ChEMBL
- MT-ND4 (mitochondrially encoded NADH dehydrogenase 4): inhibitor; ChEMBL
- NDUFB9 (NADH:ubiquinone oxidoreductase subunit B9): inhibitor; ChEMBL
- NDUFA1 (NADH:ubiquinone oxidoreductase subunit A1): inhibitor; ChEMBL
- NDUFS7 (NADH:ubiquinone oxidoreductase core subunit S7): inhibitor; ChEMBL
- NDUFB2 (NADH:ubiquinone oxidoreductase subunit B2): inhibitor; ChEMBL
- NDUFC1 (NADH:ubiquinone oxidoreductase subunit C1): inhibitor; ChEMBL
- NDUFB11 (NADH:ubiquinone oxidoreductase subunit B11): inhibitor; ChEMBL
- COXFA4L2 (cytochrome c oxidase hypoxia associated subunit FA4L2): inhibitor; ChEMBL
- NDUFAF3 (NADH:ubiquinone oxidoreductase complex assembly factor 3): inhibitor; ChEMBL
- NDUFA8 (NADH:ubiquinone oxidoreductase subunit A8): inhibitor; ChEMBL
- NDUFAF1 (NADH:ubiquinone oxidoreductase complex assembly factor 1): inhibitor; ChEMBL
- NDUFA12 (NADH:ubiquinone oxidoreductase subunit A12): inhibitor; ChEMBL
- MT-ND5 (mitochondrially encoded NADH dehydrogenase 5): inhibitor; ChEMBL
- NDUFS5 (NADH:ubiquinone oxidoreductase subunit S5): inhibitor; ChEMBL
- NDUFA3 (NADH:ubiquinone oxidoreductase subunit A3): inhibitor; ChEMBL
- NDUFV3 (NADH:ubiquinone oxidoreductase subunit V3): inhibitor; ChEMBL
- MT-ND4L (mitochondrially encoded NADH 4L dehydrogenase): inhibitor; ChEMBL
- MT-ND2 (mitochondrially encoded NADH dehydrogenase 2): inhibitor; ChEMBL
- NDUFS2 (NADH:ubiquinone oxidoreductase core subunit S2): inhibitor; ChEMBL
- NDUFA11 (NADH:ubiquinone oxidoreductase subunit A11): inhibitor; ChEMBL
- NDUFAB1 (NADH:ubiquinone oxidoreductase subunit AB1): inhibitor; ChEMBL
- NDUFS3 (NADH:ubiquinone oxidoreductase core subunit S3): inhibitor; ChEMBL
- NDUFB5 (NADH:ubiquinone oxidoreductase subunit B5): inhibitor; ChEMBL
- NDUFV1 (NADH:ubiquinone oxidoreductase core subunit V1): inhibitor; ChEMBL
- NDUFS8 (NADH:ubiquinone oxidoreductase core subunit S8): inhibitor; ChEMBL
- NDUFAF2 (NADH:ubiquinone oxidoreductase complex assembly factor 2): inhibitor; ChEMBL
- NDUFS6 (NADH:ubiquinone oxidoreductase subunit S6): inhibitor; ChEMBL
- NDUFA7 (NADH:ubiquinone oxidoreductase subunit A7): inhibitor; ChEMBL
- MT-ND3 (mitochondrially encoded NADH dehydrogenase 3): inhibitor; ChEMBL

Compound: NV-128
